Organism: Homo sapiens
Source: Harmonizome dataset HMDB Metabolites of Enzymes
Set type: metabolite
Association: protein-metabolite associations by manual literature curation
Measurement: association by literature curation

Genes (34):
- APOA1 (apolipoprotein A1)
- APOA4 (apolipoprotein A4)
- APOA5 (apolipoprotein A5)
- APOB (apolipoprotein B)
- APOC3 (apolipoprotein C3)
- APOE (apolipoprotein E)
- CD36 (CD36 molecule (CD36 blood group))
- CEL (carboxyl ester lipase)
- CES1 (carboxylesterase 1)
- CETP (cholesteryl ester transfer protein)
- CPT1A (carnitine palmitoyltransferase 1A)
- CPT1B (carnitine palmitoyltransferase 1B)
- CPT2 (carnitine palmitoyltransferase 2)
- DGAT1 (diacylglycerol O-acyltransferase 1)
- DGAT2 (diacylglycerol O-acyltransferase 2)
- LIPA (lipase A, lysosomal acid type)
- LIPC (lipase C, hepatic type)
- LIPE (lipase E, hormone sensitive type)
- LIPF (lipase F, gastric type)
- LIPG (lipase G, endothelial type)
- LPL (lipoprotein lipase)
- MGLL (monoglyceride lipase)
- MOGAT1 (monoacylglycerol O-acyltransferase 1)
- MOGAT2 (monoacylglycerol O-acyltransferase 2)
- MOGAT3 (monoacylglycerol O-acyltransferase 3)
- MTTP (microsomal triglyceride transfer protein)
- P4HB (prolyl 4-hydroxylase subunit beta)
- PLB1 (phospholipase B1)
- PNLIP (pancreatic lipase)
- PNLIPRP1 (pancreatic lipase related protein 1)
- PNLIPRP2 (pancreatic lipase related protein 2 (gene/pseudogene))
- PNPLA3 (patatin like domain 3, 1-acylglycerol-3-phosphate O-acyltransferase)
- PNPLA4 (patatin like domain 4, phospholipase and triacylglycerol lipase)
- SLC27A1 (solute carrier family 27 member 1)

Gene set: TG(20:3(5Z,8Z,11Z)/18:2(9Z,12Z)/20:4(8Z,11Z,14Z,17Z))
Link: http://www.hmdb.ca/metabolites/HMDB51152
